Organism: Drosophila melanogaster
Source: FlyEnrichr library GO Biological Process GeneRIF Predicted zscore
Set type: genes predicted for the term from their co-expression with genes already linked to it

Genes (81):
- fray (frayed)
- trr (trithorax-related)
- Npc1a (Niemann-Pick type C-1a)
- MAPk-Ak2 (MAP kinase activated protein-kinase-2)
- Apc (APC-like)
- Hipk (Homeodomain interacting protein kinase)
- l(2)gd1 (lethal (2) giant discs 1)
- Rbf (Retinoblastoma-family protein)
- cindr (CIN85 and CD2AP related)
- raw (raw)
- spok (spookier)
- Akt (Akt kinase)
- Strica (Ser/Thr-rich caspase)
- CrebB (Cyclic-AMP response element binding protein B)
- Start1 (Start1)
- mld (molting defective)
- GstE14 (Glutathione S transferase E14)
- dl (dorsal)
- Madm (MLF1-adaptor molecule)
- Su(dx) (Suppressor of deltex)
- Exo84 (Exocyst 84)
- POSH (Plenty of SH3s)
- C3G (C3G guanyl-nucleotide exchange factor)
- RhoGAP18B (Rho GTPase activating protein at 18B)
- pes (peste)
- Rab6 (Rab6)
- kibra (kibra)
- lqfR (liquid facets-Related)
- pnt (pointed)
- Deaf1 (Deformed epidermal autoregulatory factor-1)
- Sara (Smad anchor for receptor activation)
- mop (myopic)
- Hr96 (Hormone receptor-like in 96)
- babo (baboon)
- Moe (Moesin)
- Swip-1 (Swiprosin-1)
- Wdr24 (WD repeat domain 24)
- MTF-1 (Metal response element-binding Transcription Factor-1)
- mst (misato)
- spz (spatzle)
- aop (anterior open)
- ena (enabled)
- egr (eiger)
- Rip11 (Rab11 interacting protein)
- dos (daughter of sevenless)
- Tis11 (Tis11 zinc finger protein)
- E2f1 (E2F transcription factor 1)
- S6k (Ribosomal protein S6 kinase)
- Pak3 (Pak3)
- Pat1 (Protein interacting with APP tail-1)
- bin3 (bicoid-interacting protein 3)
- step (steppke)
- ush (u-shaped)
- Ets97D (Ets at 97D)
- loco (locomotion defects)
- Rab35 (Rab35)
- yata (yata)
- spg (sponge)
- Su(z)12 (Su(z)12)
- jub (Ajuba LIM protein)
- Rbsn-5 (Rabenosyn-5)
- Pi3K92E (Phosphatidylinositol 3-kinase 92E)
- phtm (phantom)
- Hrs (Hepatocyte growth factor regulated tyrosine kinase substrate)
- Pngl (PNGase-like)
- Sec6 (Secretory 6)
- trc (tricornered)
- Patj (patj)
- cpa (capping protein alpha)
- Rala (Ras-like protein A)
- usp (ultraspiracle)
- sktl (skittles)
- HDAC4 (Histone deacetylase 4)
- zfh1 (Zn finger homeodomain 1)
- wge (winged eye)
- ouib (ouija board)
- Orai (orai)
- Prosap (prosap)
- Jra (Jun-related antigen)
- Debcl (Death executioner Bcl-2)
- hep (hemipterous)

Gene set: response to ecdysone (GO:0035075)
